LRRC8C
Homo sapiens, miEAA, miRTarBase mature

microRNAs (4):
hsa-miR-1-3p hsa-miR-124-3p hsa-miR-30a-5p hsa-miR-192-5p
